# BCAS1

Organism: Homo sapiens
Source: miEAA, miRTarBase mature

microRNAs (9):
hsa-miR-3650, hsa-miR-933, hsa-miR-3123, hsa-miR-6867-5p, hsa-miR-574-5p, hsa-miR-4756-3p, hsa-miR-330-3p, hsa-miR-3919, hsa-miR-4330
